Organism: Caenorhabditis elegans
Source: WormEnrichr library GO Molecular Function 2018
Set type: genes annotated to a Gene Ontology molecular function

Genes (10):
F41E7.6, B0395.3, cpt-3, cpt-2, cpt-6, cpt-4, cpt-1, cpt-5, W03F9.4, T20B3.1

Gene list: carnitine O-acyltransferase activity (GO:0016406)
